Relations of Homo sapiens PDIA5 in MSigDB transcription factor motif sets, through Pathway Commons

PDIA5 has its expression controlled by AR; PAX4; TCF3.